Phenotype: normal LTR-derived RNA level
Species: Schizosaccharomyces pombe
Database: PomBase single-locus phenotype annotations
Description: A cell phenotype observed in the vegetative growth phase of the life cycle in which the amount of any RNA transcribed from long terminal repeat elements (LTRs) measured in a cell is normal (i.e. indistinguishable from wild type).
Identifier: FYPO:0008252
Parent terms: is a normal RNA level during vegetative growth

Genes whose perturbation gives this phenotype (5):
- swd2 (Set1C complex subunit Swd2.1): swd2delta (deletion, quantitative PCR) PMID:25356590
- swd1 (Set1C complex subunit Swd1): swd1delta (deletion, quantitative PCR) PMID:25356590
- swd3 (Set1C complex WD repeat protein Swd3): swd3delta (deletion, quantitative PCR) PMID:25356590
- set1 (histone H3-K4 methyltransferase Set1): set1-pSETdelta (fusion_or_chimera, Not assayed or wild type, quantitative PCR) PMID:25356590
- spf1 (Set1C PHD finger subunit Spf1): spf1delta (deletion, quantitative PCR) PMID:25356590
